Organism: Homo sapiens
Source: Enrichr library Rummagene signatures
Set type: gene sets mined from supplementary tables of open-access papers
Resource: https://rummagene.com/

Labelled down (41):
ADAMTSL1, AEBP1, ATP12A, BHLHE22, BRINP3, C2, CADM1, CCN4, CDH11, CDH2, CLDN2, COL14A1, CPEB1, DACT3, DPYSL3, FAM20A, FBXL7, GLI3, KCNMA1, KIF26B, LOXL1, MVB12B, NCAM1, NKAIN4, OLFML2A,
OLFML2B, OLFML3, OTUD7A, PCDHGA8, PLCE1, PLEKHS1, PSTPIP1, RCN3, RGL1, SERPINF1, STOX2, TFF3, TGFB1, THBS2, THY1, ZNF521

Set: PMC4289395-12885 2014 5134 MOESM6 ESM.xlsx-DOWN-Unnamed 1
Study: PMC4289395
